Organism: Mus musculus
Source: MSigDB 2026.2.Mm, GO biological process

Members (137):
- Cga (glycoprotein hormones, alpha subunit)
- Pitpnm2 (phosphatidylinositol transfer protein, membrane-associated 2)
- Tcf7l2 (transcription factor 7 like 2, T cell specific, HMG box)
- Apoc3 (apolipoprotein C-III)
- Fabp3 (fatty acid binding protein 3, muscle and heart)
- Gpld1 (glycosylphosphatidylinositol specific phospholipase D1)
- Ptgs2 (prostaglandin-endoperoxide synthase 2)
- Rdh19 (retinol dehydrogenase 19)
- Ppara (peroxisome proliferator activated receptor alpha)
- Rdh10 (retinol dehydrogenase 10 (all-trans))
- Edn2 (endothelin 2)
- Gpam (glycerol-3-phosphate acyltransferase, mitochondrial)
- Pla2g4a (phospholipase A2, group IVA (cytosolic, calcium-dependent))
- Lpgat1 (lysophosphatidylglycerol acyltransferase 1)
- Chlsn (cholesin)
- Kat5 (K(lysine) acetyltransferase 5)
- Pitpnm1 (phosphatidylinositol transfer protein, membrane-associated 1)
- Ldlr (low density lipoprotein receptor)
- Kat2b (K(lysine) acetyltransferase 2B)
- Cnep1r1 (CTD nuclear envelope phosphatase 1 regulatory subunit 1)
- Fshb (follicle stimulating hormone beta)
- Prkaca (protein kinase, cAMP dependent, catalytic, alpha)
- Rgn (regucalcin)
- Mlst8 (MTOR associated protein, LST8 homolog (S. cerevisiae))
- Gnai1 (G protein subunit alpha i1)
- Srebf2 (sterol regulatory element binding factor 2)
- Dgat2 (diacylglycerol O-acyltransferase 2)
- Nr1h4 (nuclear receptor subfamily 1, group H, member 4)
- Paqr3 (progestin and adipoQ receptor family member III)
- Apoa5 (apolipoprotein A-V)
- Fgf1 (fibroblast growth factor 1)
- Il1a (interleukin 1 alpha)
- Avp (arginine vasopressin)
- Il1b (interleukin 1 beta)
- Cyp7a1 (cytochrome P450, family 7, subfamily a, polypeptide 1)
- Acsl5 (acyl-CoA synthetase long-chain family member 5)
- Mapk9 (mitogen-activated protein kinase 9)
- Plch2 (phospholipase C, eta 2)
- Slc27a1 (solute carrier family 27 (fatty acid transporter), member 1)
- Insig1 (insulin induced gene 1)
- Igf1 (insulin-like growth factor 1)
- Gpihbp1 (GPI-anchored HDL-binding protein 1)
- Crebl2 (cAMP responsive element binding protein-like 2)
- Apoc2 (apolipoprotein C2)
- Sorbs1 (sorbin and SH3 domain containing 1)
- Wnt4 (WNT family member 4)
- Dab2 (disabled 2, mitogen-responsive phosphoprotein)
- Apoa4 (apolipoprotein A-IV)
- Pla2g6 (phospholipase A2, group VI)
- Sphk2 (sphingosine kinase 2)
- Edn1 (endothelin 1)
- Erbb4 (erb-b2 receptor tyrosine kinase 4)
- Stard4 (StAR related lipid transfer domain containing 4)
- Plaa (phospholipase A2, activating protein)
- Abcd2 (ATP-binding cassette, sub-family D member 2)
- Scp2 (sterol carrier protein 2, liver)
- Htr2c (5-hydroxytryptamine (serotonin) receptor 2C)
- Ppargc1a (peroxisome proliferative activated receptor, gamma, coactivator 1 alpha)
- Chp1 (calcineurin-like EF hand protein 1)
- Npy1r (neuropeptide Y receptor Y1)
- Insig2 (insulin induced gene 2)
- Rdh1 (retinol dehydrogenase 1 (all trans))
- Sirt3 (sirtuin 3)
- Zbtb20 (zinc finger and BTB domain containing 20)
- Mbtps2 (membrane-bound transcription factor peptidase, site 2)
- Nr1h2 (nuclear receptor subfamily 1, group H, member 2)
- Hsd17b13 (hydroxysteroid (17-beta) dehydrogenase 13)
- Nr1h3 (nuclear receptor subfamily 1, group H, member 3)
- Pck1 (phosphoenolpyruvate carboxykinase 1, cytosolic)
- Apoe (apolipoprotein E)
- Mlxipl (MLX interacting protein-like)
- Star (steroidogenic acute regulatory protein)
- Mid1ip1 (Mid1 interacting protein 1 (gastrulation specific G12-like (zebrafish)))
- Abcg4 (ATP binding cassette subfamily G member 4)
- Mc2r (melanocortin 2 receptor)
- Sirt4 (sirtuin 4)
- Ccdc3 (coiled-coil domain containing 3)
- Pcx (pyruvate carboxylase)
- Por (cytochrome p450 oxidoreductase)
- Mbtps1 (membrane-bound transcription factor peptidase, site 1)
- Rdh16f2 (RDH16 family member 2)
- Dgat1 (diacylglycerol O-acyltransferase 1)
- Kpnb1 (karyopherin subunit beta 1)
- Mtor (mechanistic target of rapamycin kinase)
- Avpr1a (arginine vasopressin receptor 1A)
- Anxa1 (annexin A1)
- Akt1 (Akt serine/threonine kinase 1)
- Cd74 (CD74 antigen (invariant polypeptide of major histocompatibility complex, class II antigen-associated))
- Ifng (interferon gamma)
- Srsf1 (serine and arginine-rich splicing factor 1)
- Qki (quaking, KH domain containing RNA binding)
- Enpp7 (ectonucleotide pyrophosphatase/phosphodiesterase 7)
- Hnf4a (hepatic nuclear factor 4, alpha)
- Igf1r (insulin-like growth factor I receptor)
- Nr1d1 (nuclear receptor subfamily 1, group D, member 1)
- Prkcd (protein kinase C, delta)
- Fam120a (family with sequence similarity 120, member A)
- Rdh16 (retinol dehydrogenase 16)
- Ccn1 (cellular communication network factor 1)
- Capn2 (calpain 2)
- Mapk1 (mitogen-activated protein kinase 1)
- Pomc (pro-opiomelanocortin-alpha)
- Pla2g3 (phospholipase A2, group III)
- Nr5a2 (nuclear receptor subfamily 5, group A, member 2)
- Sirt2 (sirtuin 2)
- Scarb1 (scavenger receptor class B, member 1)
- Mfsd2a (MFSD2 lysolipid transporter A, lysophospholipid)
- Smpd3 (sphingomyelin phosphodiesterase 3, neutral)
- Cyp17a1 (cytochrome P450, family 17, subfamily a, polypeptide 1)
- Plin5 (perilipin 5)
- Elovl5 (ELOVL fatty acid elongase 5)
- Srebf1 (sterol regulatory element binding transcription factor 1)
- Dgkh (diacylglycerol kinase, eta)
- Abcg1 (ATP binding cassette subfamily G member 1)
- Bmp6 (bone morphogenetic protein 6)
- Gpr146 (G protein-coupled receptor 146)
- Rab38 (RAB38, member RAS oncogene family)
- Zfp750 (zinc finger protein 750)
- Rptor (regulatory associated protein of MTOR, complex 1)
- Abhd6 (abhydrolase domain containing 6)
- Tnf (tumor necrosis factor)
- Htr2a (5-hydroxytryptamine (serotonin) receptor 2A)
- Gh (growth hormone)
- Scap (SREBF chaperone)
- Rdh9 (retinol dehydrogenase 9)
- Fdps (farnesyl diphosphate synthetase)
- Abcd1 (ATP-binding cassette, sub-family D member 1)
- Htr2b (5-hydroxytryptamine (serotonin) receptor 2B)
- Ctdnep1 (CTD nuclear envelope phosphatase 1)
- Igf2 (insulin-like growth factor 2)
- Creb1 (cAMP responsive element binding protein 1)
- Acsl3 (acyl-CoA synthetase long-chain family member 3)
- Agt (angiotensinogen)
- Adora2b (adenosine A2b receptor)
- Sec14l2 (SEC14-like lipid binding 2)
- Slc45a3 (solute carrier family 45, member 3)
- Adgrf5 (adhesion G protein-coupled receptor F5)

Set: GOBP_POSITIVE_REGULATION_OF_LIPID_BIOSYNTHETIC_PROCESS
positive regulation of lipid biosynthetic process
Exact source: GO:0046889
